Organism: Homo sapiens
Source: DisGeNET, all sources
Class: Disease or Syndrome

Score 0.3 or more (2):
- COPA (coat protein complex I subunit alpha)
- SOD2 (superoxide dismutase 2)

Score 0.1 to 0.3 (9):
SFTPC, TERT, PLCG2, RAG1, SFTPB, TERC, FARSB, TINF2, FOXP3

Score below 0.1, mostly text-mined (55):
MUC1, IL6, RTEL1, IFIH1, MUC5B, CEL, CRP, IL4, IL13, SFTPD, SLC27A5, PARP9, ABCA3, ACTB, ALB, ANGPT1, CA8, CA11, CAV1, CEACAM5, ACE, DKC1, EGFR, STX2, FOXF1,
GGT1, IFNA1, IFNA13, IFNG, IL2RA, CXCL8, ISG20, NTRK1, PARN, PCNA, PDCD2, PGR, PRTN3, PTPN11, SARS1, CCL8, CCL17, CXCL12, TEK, TNF, WNT5A, IVNS1ABP, TLR9, SARS2, NOD2,
GGTLC5P, GGTLC3, GGT2P, GGTLC4P, DIP

Disease: Pneumonia, Interstitial
UMLS: C0206061
